GO term: regulation of microtubule-based process
Species: Homo sapiens
Database: Gene Ontology annotations
Description: Any process that modulates the frequency, rate or extent of any cellular process that depends upon or alters the microtubule cytoskeleton.
Identifier: GO:0032886
Parent terms: is a regulation of cellular process
Regulates: regulates microtubule-based process
Child terms with annotated genes: regulation of spindle elongation (1); regulation of centrosome cycle (59); regulation of microtubule-based movement (61); regulation of microtubule cytoskeleton organization (159)
Aspect: biological process
Evidence codes: IBA biological aspect of ancestor; IDA direct assay; IEA electronic annotation; IMP mutant phenotype

Genes annotated directly (10):
- CLASP2 (cytoplasmic linker associated protein 2): involved in, IMP PMID:20937854
- HDAC6 (histone deacetylase 6): involved in, IEA
- GSK3B (glycogen synthase kinase 3 beta): involved in, IMP PMID:20937854; IEA
- MACF1 (microtubule actin crosslinking factor 1): involved in, IMP PMID:20937854; IBA; IEA
- APC (APC regulator of Wnt signaling pathway): involved in, IMP PMID:20937854
- MAP10 (microtubule associated protein 10): involved in, IMP PMID:23264731
- MEMO1 (mediator of cell motility 1): involved in, IMP PMID:20937854
- ERBB2 (erb-b2 receptor tyrosine kinase 2): involved in, IDA PMID:20937854
- DIAPH1 (diaphanous related formin 1): involved in, IMP PMID:20937854
- KLHL42 (kelch like family member 42): involved in, IMP PMID:19261606; IBA

Further genes annotated to more specific terms (256):
ABL1 ADAM7 AKAP9 ALMS1 ANKRD53 APC2 ARHGEF2 ARHGEF7 ARL2 ATAT1 ATF5 ATXN7 AURKA AURKB BBS1 BBS2 BBS4 BICD1 BICD2 BMERB1 BORA BORCS5 BRCA1 C10orf90 CAMSAP1
CAMSAP2 CAMSAP3 CATSPER1 CAV3 CCDC15 CCDC39 CCDC40 CCNF CCNL1 CCNL2 CCR6 CCSAP CDH5 CDK11A CDK11B CDK2AP2 CDK5R1 CDK5RAP2 CDKL5 CENATAC CEP120 CEP131 CEP295 CEP295NL CEP70
CEP76 CEP97 CFAP20 CFAP206 CFAP298 CFAP43 CFAP69 CHMP1A CHMP1B CHMP2A CHMP2B CHMP3 CHMP4A CHMP4B CHMP4BP1 CHMP4C CHMP5 CHMP6 CHMP7 CHORDC1 CIB1 CKAP2 CKAP5 CLASP1 CLIP1
CLIP3 CLTC CLXN CPAP CUL1 CYB5D1 CYLD DCTN1 DEFB1 DIXDC1 DNAAF1 DNAH11 DRC1 DRC2 DRG1 DYNC1H1 DYNLT2B DYRK1A EFNA5 EML2 EML3 EPHA3 EPPIN FAM107A FBXL13
FBXW5 FES FEZ1 FGF13 FKBP4 FNTA FNTB FSD1 GAS2L1 GAS2L2 GBA2 GEN1 GIT1 GNAI1 GPSM2 GRK2 GSK3A HAP1 HAUS1 HAUS2 HAUS3 HAUS4 HAUS5 HAUS6 HAUS7
HAUS8 HDGFL3 HNRNPU HSPA1A HSPA1B IFT54 IGBP1 INPP5J IQCF1 IRGC KAT2A KAT2B KATNB1 KIF21A KIF9 LAMP1 MAP1A MAP1B MAP1S MAP2 MAP4 MAP6 MAP6D1 MAP9 MAPK15
MAPRE1 MAPRE2 MAPRE3 MAPT MARK2 MARK4 MECP2 MID1 MID1IP1 MKKS NAT10 NAT9 NAV3 NME7 NPM1 NUMA1 NUP62 OCLN ODAD2 PAFAH1B1 PAK1 PARP3 PDCD6IP PDE4DIP PGAM4
PKHD1 PLK1 PLK2 PLK4 POC1B PPP1R35 PPP2CA PPP2CB PRDM14 PRKAA1 PRKAA2 PRKACA PRUNE1 PSRC1 RAB6C RAE1 RBM14 RBX1 RCC1 RHOA RIPOR2 RNASE10 RNF4 ROCK1 ROCK2
RPS3 RUFY3 RUFY4 SASS6 SAXO6 SEMG1 SEMG2 SENP6 SIRT1 SKA1 SKA2 SKA3 SKP1 SLAIN1 SLAIN2 SNCA SPAG5 SPAST SPEF1 SPICE1 STIL STK11 STMN1 STMN2 STMN3
STMN4 STMND1 TAC1 TAC3 TAC4 TACC3 TACR1 TACR2 TACR3 TAOK1 TBCD TEX101 TMEM67 TOGARAM1 TPPP TPPP2 TPR TPX2 TRIM36 TRIM37 TRIM46 TRIM54 TRIM58 TRPV4 TTBK2
TTC21B TTLL6 TUBB4A VPS4B WDR62 XRCC3
